childhood-onset neurodegeneration with brain atrophy
Homo sapiens, Rat Genome Database disease ontology annotations

A neurodegenerative disease characterized by loss of motor and cognitive skills between ages 2 and 7 years with progressive cerebral and cerebellar atrophy, resulting in the inability to walk, absence of language, and profound intellectual disability, that has material basis in heterozygous mutation in the UBTF gene on chromosome 17q21.31.

Identifier: DOID:0070474
Synonyms: childhood-onset motor and cognitive regression syndrome with extrapyramidal movement disorder; CONDBA; INFANTILE OR CHILDHOOD ONSET NEURODEGENERATIVE DISEASE, GLOBAL DEVELOPMENTAL DELAY, AND INTELLECTUAL DISABILITY; UBTF E210K NEUROREGRESSION SYNDROME; UBTF-RELATED CONDITION; UBTF-RELATED DISORDER
Parent terms: is a autosomal dominant disease; is a neurodegenerative disease; is a Atrophy
Evidence codes: IAGP association of genotype and phenotype

Genes annotated directly (1):
- UBTF (upstream binding transcription factor): IAGP from OMIM
